Organism: Homo sapiens
Source: Human Reference Atlas ASCT+B tables
Organ: allen brain
References: Bakken, Trygve E et al. 2021. “Comparative Cellular Analysis of Motor Cortex in Human, Marmoset and Mouse.” Nature 598 (7879): 111–19. https://doi.org/10.1038/s41586-021-03465-8.; https://doi.org/10.1038/s41586-021-03465-8

Gene markers (3):
FAM222A, KIF25, TGFA

Cell type: OPC L1-6 PDGFRA COL20A1, allen brain
Located in: Primary motor cortex
